GO Biological Process Annotations 2025
Organism: Homo sapiens
Source: Harmonizome
curated annotations of genes with biological processes

## regulation of phosphate transport
Any process that modulates the frequency, rate or extent of phosphate transport. Phosphate transport is the directed movement of phosphate into, out of or within a cell, or between cells, by means of some agent such as a transporter or pore. (Gene Ontology, GO_0010966)
Genes: CRY2, FGF23

## dCMP catabolic process
Genes: UPP2

## mucosa-associated lymphoid tissue development
Genes: RORC

## primitive hemopoiesis
A first transient wave of blood cell production that, in vertebrates, gives rise to erythrocytes (red blood cells) and myeloid cells. (Gene Ontology, GO_0060215)
Genes: HSCB, THOC5, VEGFA

## positive regulation of monocyte aggregation
Any process that activates or increases the frequency, rate or extent of monocyte aggregation. (Gene Ontology, GO_1900625)
Genes: CD44, HAS2, NR4A3

## determination of pancreatic left/right asymmetry
Determination of the asymmetric location of the pancreas with respect to the left and right halves of the organism. (Gene Ontology, GO_0035469)
Genes: CCDC39, CCDC40, DNAAF1, NPHP3, ZIC3

## positive regulation of synapse structural plasticity
Any process that activates, maintains or increases the frequency, rate or extent of synaptic structural plasticity. (Gene Ontology, GO_0051835)
Genes: CAMK1, FRMPD4, SHANK3

## negative regulation of pancreatic juice secretion
Any process that decreases the rate, frequency or extent of pancreatic juice secretion, the regulated release of pancreatic juice by the exocrine pancreas into the upper part of the intestine. (Gene Ontology, GO_0090188)
Genes: NR1H3

## regulation of endoribonuclease activity
Any process that modulates the rate, frequency or extent of the catalysis of the hydrolysis of ester linkages within ribonucleic acid by creating internal breaks. (Gene Ontology, GO_0060699)
Genes: ABCE1, HSPA1A, NPM1

## negative regulation of oocyte development
Any process that decreases the rate or extent of the process whose specific outcome is the progression of an oocyte over time, from initial commitment of the cell to its specific fate, to the fully functional differentiated cell. (Gene Ontology, GO_0060283)
Genes: IGF1

## positive regulation of intestinal absorption
Genes: PRAP1

## phytol metabolic process
The chemical reactions and pathways involving phytol, (2E,7R,11R)-3,7,11,15-tetramethylhexadec-2-en-1-ol. (Gene Ontology, GO_0033306)
Genes: ALDH3A2, PECR

## response to methionine
Genes: MAT2A, MTOR, PRMT1, SAMTOR

## regulation of semaphorin-plexin signaling pathway
Any process that modulates the frequency, rate or extent of semaphorin-plexin signaling pathway. (Gene Ontology, GO_2001260)
Genes: GDNF, HAND2, NCAM1

## eosinophil activation involved in immune response
The change in morphology and behavior of a eosinophil resulting from exposure to a cytokine, chemokine, cellular ligand, or soluble factor, leading to the initiation or perpetuation of an immune response. (Gene Ontology, GO_0002278)
Genes: CCL3, FCER1A, VAMP2, VAMP7, VAMP8

## detection of bacterial lipopeptide
The series of events in which a bacterial lipopeptide stimulus is received by a cell and converted into a molecular signal. (Gene Ontology, GO_0070340)
Genes: TLR1, TLR2, TLR6

## misfolded protein transport
The directed movement of misfolded proteins in a cell, including the movement of proteins between specific compartments or structures within a cell. (Gene Ontology, GO_0070843)
Genes: HDAC6

## carbohydrate phosphorylation
The process of introducing a phosphate group into a carbohydrate, any organic compound based on the general formula Cx(H2O)y. (Gene Ontology, GO_0046835)
Genes: FGGY, GNPTAB, GNPTG, POMK, TAC4, TKFC

## negative regulation of tRNA catabolic process
Genes: METTL1, NSUN2, RNASEH1, TRDMT1

## pyrimidine nucleotide metabolic process
The chemical reactions and pathways involving a pyrimidine nucleotide, a compound consisting of nucleoside (a pyrimidine base linked to a deoxyribose or ribose sugar) esterified with a phosphate group at either the 3' or 5'-hydroxyl group of the sugar. (Gene Ontology, GO_0006220)
Genes: CTPS2, DCK, DCTD, ENPP3, PRPS1L1, SLC4A7

## canalicular bile acid transport
Catalysis of the transfer of bile acid from one side of a hepatocyte plasma membrane into a bile canaliculus. Bile canaliculi are the thin tubes formed by hepatocyte membranes. Bile acids are any of a group of steroid carboxylic acids occurring in bile, where they are present as the sodium salts of their amides with glycine or taurine. (Gene Ontology, GO_0015722)
Genes: ABCB11

## negative regulation of tissue remodeling
Any process that stops, prevents, or reduces the frequency, rate, or extent of tissue remodeling. (Gene Ontology, GO_0034104)
Genes: CST3, GREM1, SFRP1

## negative regulation of eosinophil activation
Any process that stops, prevents or reduces the frequency, rate or extent of eosinophil activation. (Gene Ontology, GO_1902567)
Genes: CD300A

## prolactin secretion
The regulated release of prolactin, a peptide hormone that stimulates lactation, from secretory granules in the anterior pituitary. (Gene Ontology, GO_0070459)
Genes: CPAMD8

## regulation of CAMKK-AMPK signaling cascade
Genes: LRRK2, PCP4, SLC6A4, TREM2

## carnosine biosynthetic process
The chemical reactions and pathways resulting in the formation of the dipeptide beta-alanyl-L-histidine (carnosine). (Gene Ontology, GO_0035499)
Genes: CARNS1

## aromatic amino acid metabolic process
Genes: ATP7A, HECA, IYD, KYNU, THAP4, TTC36

## maltose metabolic process
The chemical reactions and pathways involving the disaccharide maltose (4-O-alpha-D-glucopyranosyl-D-glucopyranose), an intermediate in the catabolism of glycogen and starch. (Gene Ontology, GO_0000023)
Genes: GAA, MGAM

## positive regulation of lymphocyte mediated immunity
Any process that activates or increases the frequency, rate, or extent of lymphocyte mediated immunity. (Gene Ontology, GO_0002708)
Genes: HLA-E, IL1B, RASGRP4, SH2D1B, ZBTB1

## cellular response to sodium dodecyl sulfate
Any process that results in a change in state or activity of a cell (in terms of movement, secretion, enzyme production, gene expression, etc.) as a result of a sodium dodecyl sulfate (SDS) stimulus. (Gene Ontology, GO_0072707)
Genes: ZNF16

